# CAGUGCA

Organism: Homo sapiens
Source: miEAA, miRBase Seed family mature

microRNAs (3):
- hsa-miR-152-3p
- hsa-miR-148b-3p
- hsa-miR-148a-3p
